# regulation of catecholamine secretion

Organism: Homo sapiens
Source: Harmonizome dataset GO Biological Process Annotations 2025
Set type: biological process
Association: gene-biological process associations from curated gene annotations
Measurement: association by literature curation

Any process that modulates the frequency, rate or extent of the regulated release of catecholamines. (Gene Ontology, GO_0050433)

Genes (16):
DTNBP1 DRD2 CHRNB2 KCNA2 CHGA SYT4 CHRNA4 FFAR3 CHRNA6 KCNB1 FGF20 DRD3 GRK2 PRKN STX1A SNCA

Link: http://amigo.geneontology.org/amigo/term/GO:0050433
